Organism: Homo sapiens
Source: Harmonizome dataset Pathway Commons Protein-Protein Interactions
Set type: interacting protein
Association: protein-protein associations from low-throughput or high-throughput protein-protein interaction data
Measurement: association by data aggregation

Genes (43):
- AR (androgen receptor)
- ATN1 (atrophin 1)
- ATXN1L (ataxin 1 like)
- CAPN1 (calpain 1)
- CCL7 (C-C motif chemokine ligand 7)
- DGCR6 (DiGeorge syndrome critical region gene 6)
- ELAVL1 (ELAV like RNA binding protein 1)
- GABARAP (GABA type A receptor-associated protein)
- GFI1B (growth factor independent 1B transcriptional repressor)
- GTF2E1 (general transcription factor IIE subunit 1)
- HDAC1 (histone deacetylase 1)
- HDAC3 (histone deacetylase 3)
- HGS (hepatocyte growth factor-regulated tyrosine kinase substrate)
- HMGB1 (high mobility group box 1)
- HNF1A (HNF1 homeobox A)
- HNRNPAB (heterogeneous nuclear ribonucleoprotein A/B)
- LEF1 (lymphoid enhancer binding factor 1)
- MAPK14 (mitogen-activated protein kinase 14)
- MED31 (mediator complex subunit 31)
- MSX1 (msh homeobox 1)
- MVP (major vault protein)
- NLK (nemo like kinase)
- POU2F1 (POU class 2 homeobox 1)
- PRDM1 (PR/SET domain 1)
- PROP1 (PROP paired-like homeobox 1)
- PTRH2 (peptidyl-tRNA hydrolase 2)
- RELA (RELA proto-oncogene, NF-kB subunit)
- RPL18A (ribosomal protein L18a)
- RUNX1 (RUNX family transcription factor 1)
- SH3GL3 (SH3 domain containing GRB2 like 3, endophilin A3)
- SIX1 (SIX homeobox 1)
- SIX2 (SIX homeobox 2)
- SIX3 (SIX homeobox 3)
- SIX6 (SIX homeobox 6)
- SMAD1 (SMAD family member 1)
- SMAD4 (SMAD family member 4)
- SNCAIP (synuclein alpha interacting protein)
- STYXL1 (serine/threonine/tyrosine interacting like 1)
- TCF7L1 (transcription factor 7 like 1)
- TCF7L2 (transcription factor 7 like 2)
- TLE1 (TLE family member 1, transcriptional corepressor)
- TLE3 (TLE family member 3, transcriptional corepressor)
- UBC (ubiquitin C)

Set: AES
amino-terminal enhancer of split. The protein encoded by this gene is similar in sequence to the amino terminus of Drosophila enhancer of split groucho, a protein involved in neurogenesis during embryonic development. The encoded protein, which belongs to the groucho/TLE family of proteins, can function as a homooligomer or as a heteroologimer with other family members to dominantly repress the expression of other family member genes. Three transcript variants encoding different isoforms have been found for this gene. [provided by RefSeq, Jul 2008] (NCBI Entrez Gene Database, 166)
Link: http://www.ncbi.nlm.nih.gov/gene/166
